Organism: Homo sapiens
Source: miEAA, Published cell specific mature

microRNAs (7):
- hsa-miR-1251-5p
- hsa-miR-3675-5p
- hsa-miR-378e
- hsa-miR-4664-3p
- hsa-miR-4680-3p
- hsa-miR-541-3p
- hsa-miR-5688

microRNA set: Embryonic stem cell
